Organism: Mus musculus
Source: miEAA, miRPathDB GO Biological process mature

microRNAs (3):
- mmu-miR-568
- mmu-miR-1949
- mmu-miR-1948-3p

microRNA set: gliogenesis
